# Mycobacterium avium complex disease

Organism: Caenorhabditis elegans
Source: Alliance of Genome Resources disease annotations
Evidence codes: IEA electronic annotation

A primary bacterial infectious disease that results in infection, has material basis in Mycobacterium avium complex (MAC), which is transmitted by inhalation or transmitted by ingestion of via the respiratory or gastrointestinal tract respectively. The bacteria cause disseminated infection in HIV infected people, while pulmonary disease in immunocompetent persons.

Associated genes (2):
- daf-12 (Nuclear hormone receptor HR3;Nuclear hormone receptor family member daf-12): marker via orthology, IEA based on VDR (Hsa)
- nhr-48 (Nuclear hormone receptor family member nhr-48;Nuclear receptor domain-containing protein): marker via orthology, IEA based on VDR (Hsa)

Identifier: DOID:2755
Synonyms: Infection due to Mycobacterium intracellulare; MAC disease; Mycobacterium avium complex; Mycobacterium avium infection; Mycobacterium Avium-Intracellulare Infection; Mycobacterium intracellulare Infection
Parent terms: is a primary bacterial infectious disease; is a Nontuberculous Mycobacterium Infections
